# embryonic organ development (GO:0048568)

Organism: Caenorhabditis elegans
Source: WormEnrichr library GO Biological Process AutoRIF
Set type: genes linked to the term through PubMed papers that mention both

Genes (109):
let-413, myo-2, vha-6, unc-61, sel-1, sqv-5, wee-1.3, fem-1, ceh-22, san-1, mab-23, lip-1, mup-4, sem-4, par-3, lin-28, cdc-42, erm-1, fbl-1, slcf-1, efl-1, unc-52, lin-39, nhr-6, vab-1,
ina-1, pha-2, mab-21, rab-3, lam-3, mig-22, hmp-1, aff-1, pag-3, pha-4, egl-38, vha-11, lin-11, let-23, egl-46, lin-35, rab-5, adt-1, spc-1, dlg-1, vab-3, vha-7, sod-3, unc-32, unc-53,
snt-1, gsk-3, vha-5, mab-3, hlh-6, hlh-8, lin-17, nhr-67, unc-5, sqv-1, egl-5, unc-86, vbh-1, sma-1, pat-2, ubc-18, lin-18, unc-3, ajm-1, unc-13, mab-5, daf-6, pha-1, itr-1, lin-12,
gon-1, lin-29, elt-2, lin-3, cle-1, cdc-25.1, wsp-1, daf-16, sup-17, sax-7, fos-1, end-1, ark-1, vha-4, lag-1, sax-3, mig-6, cog-1, mdf-1, elt-7, ifb-2, rbpl-1, dpy-7, unc-11, lag-2,
rrf-1, dig-1, zmp-1, pax-2, glp-4, mig-17, ipp-5, sqv-4, vha-1
